Transcription factor: KLF3 (KLF transcription factor 3)
Species: Homo sapiens
Database: ChEA3 tissue library, muscle
Content: genes co-expressed with the factor in samples of this tissue

Co-expressed genes (300):
WIPF1, EPB41L2, PTBP3, KLF4, PELI2, CREB3L2, UBXN7, MYO6, GNAQ, SPRED2, TCF7L2, DOCK1, GLI3, OR2A7, MEX3C, RYBP, TRANK1, PAPOLA, SH3PXD2B, RAP1B, SEC24A, CHSY1, TCF12, PELI1, TLE3,
MTMR11, CD164, MAP4K5, SKI, CTNND1, MARCKS, ARHGEF5, PDCD4, COLEC12, TRERF1, LRCH1, SRGAP2, KRAS, BRWD3, PABPC1, FNDC3A, WAC, SERINC5, KLF6, CTBP2, DPY19L3, PUM2, WASF2, PJA2, TSPAN11,
SESTD1, SIN3A, GPC6, GULP1, KCTD12, ELF1, CSNK2A2, PAN3, TGFBR3, NHSL2, PSEN1, RASA2, NSD3, SEC63, RNF24, APAF1, ZKSCAN1, ZFP36L2, ELOVL5, CTAGE8, UBTD2, NTRK2, AFF4, CMIP, ZSWIM6,
SEPTIN6, NHS, TMEM39A, MAML2, TSHZ3, CASK, AKT3, PRMT2IP, SMAD5, SP3, RBM25, LPIN2, BPNT2, LRRC37A4P, KMT2E, ARHGEF34P, SOWAHC, ELK3, TRIM44, CLIP2, FMNL3, PRRC2C, SLC37A3, PLD2, EEIG2,
CSNK1G3, PDS5A, ATP11B, RESF1, TMEM248, PAK2, SREK1, POGLUT3, TMTC2, ZFP36L1, GPR161, GOLPH3, CD46, TBX4, PRKACB, DZIP1, SGCE, FAM107B, SEC31A, ETS1, KIAA0753, GNG2, PCDH18, AKAP12, NID1,
RHOB, FNDC3B, ABL1, TM9SF3, SRC, GNA13, RALGPS2, USP12, RNF145, CAPN5, EFS, AKNA, ITM2B, MATN2, TTC3, MOB1A, CBL, PLAGL1, LSAMP, TCF7L1, TRIQK, MEST, SERP1, RBMS1, SEPTIN10,
NHSL3, PTCH1, OGA, ZFC3H1, ARHGEF10, PLEKHA8, MPZL1, FLNB, NFKBIZ, SFRP2, FGFR1, GNB4, EIF3E, GFRA3, NLGN4X, LRIG3, N4BP2, SPATA13, TLK1, CCDC50, SDCBP, CDR2, STAT6, PRCP, PIK3C2A,
CBLB, HDAC7, SASH1, NFAT5, RAB8B, STON1, FBXO7, DTX4, YES1, ADD3, NET1, HGSNAT, SRPK2, TMEM123, BOC, PRKD3, TPST1, MYD88, KAZN, PTPRA, IRF4, RAB31, TULP3, CTTNBP2NL, DOCK11,
DDX3X, AGFG1, DAB2, PKN2, SF3B1, SH3BP1, CCNG2, PLD1, DSC2, COL6A2, DENND2D, ROBO3, AEBP2, INAVA, CLIP3, SEC24D, WDR19, KMT2A, PARP8, EHF, PLA2G2A, PTPN13, ADPGK, LHFPL2, DMTF1,
ADGRA2, SON, SLC6A7, ROBO1, FLI1, CCN4, ZMIZ1, CRTAP, TRAF5, ZEB2, YWHAZ, FAM13B, PTPN9, SWAP70, SCARA3, ETV6, EHBP1, SNX33, DHX15, RAB22A, ZNF207, CBLC, GAB2, SRSF11, DDR2,
TGIF1, SPIDR, CREB1, SBF2, DDX5, MON2, STK24, KDR, TBC1D16, PDE9A, TIAM1, ELF4, TCF3, ANKS6, RBMS2, KDM5B, CCDC14, MISP, NKTR, UBE2J1, AIDA, ABI1, NBPF8, UBP1, TP53INP1,
AFAP1L2, TCF20, ZNF521, PHGR1, GLI2, CDC42EP4, SP1, GUCA2A, SPIN1, FYN, CD69, WIPF2, NFYA, TBC1D5, KDSR, CXCR4, NRP2, MSL1, TACC1, RRBP1, SERTAD2, GALNT4, USP48, ACAP2, ARHGAP20
